Organism: Homo sapiens
Source: Harmonizome
Sets of proteins targeted by drugs by data aggregation

CHAT, KCNA5, FOLH1, BGLAP, AR (DIHYDROTESTOSTERONE)
KIF11 (ISPINESIB)
GPR55, TSHR, CYP3A4, AR (BISACODYL)
CACNA1G, PPARD, AR (PENFLURIDOL)
SMAD3, ATXN2, ALDH1A1, MAPT, EHMT2 (OSAJIN)
AR (DIBEKACIN)
AR (IOPAMIDOL)
ADRB1 (PRENALTEROL; An aromatic ether that has formula C12H19NO3. (Chemical Entities of Biological Interest Ontology, CHEBI_8391))
AR (RIFAMYCIN SODIUM)
ADORA3 (CA200645)
PKD2L1, ASIC1, PAX8, ADRA2A, CYP1A2 (ETHYLISOPROPYLAMILORIDE)
BAZ2B, KDM4A (HARMAN-3-CARBOXYLIC ACID)
NFE2L2, AR (OXADIAZON; An aromatic ether that has formula C15H18Cl2N2O3. (Chemical Entities of Biological Interest Ontology, CHEBI_81786))
SLC28A1, SLC28A2, SLC2A1, CHEK1, ABCC1 (THYMIDINE; A pyrimidine 2'-deoxyribonucleoside having thymine as the nucleobase. (Chemical Entities of Biological Interest Ontology, CHEBI_17748))
BTK (ELSUBRUTINIB)
CRABP2, BIRC3, BIRC2 (BESTATIN METHYL ESTER)
AHR, NFE2L2 (RIMSULFURON)
PDGFRA, PDGFRB, KIT (CP-673451)
ADORA3, ADORA2A, CYP3A4 (VISNAGIN; An oxacycle that has formula C13H10O4. (Chemical Entities of Biological Interest Ontology, CHEBI_10002))
CNR1, SCN9A, AR (CANNABINOL)
C1S (ANX-005)
LYN, ABL1, ABCB1 (BAFETINIB)
BACE1 (CONVOLIDINE)
ADORA1 (NELADENOSON)
CETP (EVACETRAPIB)
THRA, THRB, ABCG2 (RESMETIROM)
BRD4 (ZAVABRESIB)
L3MBTL3 (UNC1215)
BRD2 (BIC1)
ADORA2B, ADORA1, ADORA3, ADORA2A (KF26777)

Collection: DGIdb Drug Targets 2026
